# ZNF213 (zinc finger protein 213)

Organism: Homo sapiens
Source: DoRothEA, low-confidence levels D and E
Confidence scale: A (highest, curated) to E (lowest, predicted from motifs or co-expression)

Confidence E, positive mode of regulation (463):
CPLANE2, TKFC, MED29, ZMAT5, TPRG1L, PEX11G, GADD45B, PITPNB, GLTPD2, HSPBP1, EPN1, MEX3D, RIOX1, MRPL34, TMEM129, CYB561D1, TUSC2, PIP4K2C, ZNF574, SH2B1, MOCS3, FANCF, WRAP53, PARS2, TYSND1,
DPP9, PAK4, ZNF768, ZNF517, MON1A, LIAT1, SSNA1, ZNF696, BTBD6, ELL2, EIF4A1, ELOF1, CPTP, PODXL2, PIGV, MBLAC2, SIX5, DNASE2, FBXW5, ALG12, SLC39A3, NUDT16L1, SWSAP1, VPS26B, TARS2,
DNAAF5, CHMP6, SCRIB, ZNF396, SPDYE3, NCOA6, FAM220A, DDX5, ARID5A, TMEM223, PYGO2, TAF6, MRPL21, APC2, C12orf43, SURF2, MANEAL, ZBTB45, PXMP4, CHD1, LENG1, THAP7, R3HCC1, COMT, ZFPL1,
TMEM80, NFYC, TMEM187, BRF2, TRADD, MRPL49, MOSPD3, NABP2, CCDC97, HIRIP3, TARBP2, TAB1, SHARPIN, TSLIG3C, AMDHD2, TMEM250, ALKBH4, SCAF1, NAGPA, ATG9A, SUPT4H1, ITFG2, INTS5, C19orf47, ZNF526,
PRPF6, HDDC3, CLPP, VPS72, RNF187, UBTF, LRRC61, REXO4, CCNL1, LRRC14, POP7, MRPL57, MRPS26, TMEM101, TIGD5, TRAM1L1, VAC14, COG8, CCDC71, NME6, RPAP1, UBOX5, GLE1, DALRD3, TBC1D13,
OARD1, MTX1, GIPC1, RLIM, ARIH2OS, ELP6, OXLD1, SAC3D1, YJU2, SPRYD3, AURKAIP1, NFS1, ARMC7, NSUN5, ZBTB7B, FBXL14, KLHDC9, FBXW9, GPS1, DGCR2, SLX9, GINS3, SCAMP3, ZNF837, DDX54,
TEX264, MINDY1, MIEF2, RNPEPL1, RPUSD1, TMEM177, CXCL8, RAB40C, VPS33A, SIGMAR1, DCAKD, STPG1, FAAP24, B3GALT6, CHMP2A, BAG6, FOXRED2, HOXA7, USF2, TRAPPC1, PIP4K2B, HINT2, CACTIN, ATXN7L3B, SUOX,
ZNHIT3, RIC8A, ESS2, WDR24, ZNF362, TMEM203, CORO1B, HGH1, VPS25, MRPS18B, TMEM165, CBX4, YIPF3, FRS3, GDF9, KIAA2013, TRAPPC2L, NUP62, PPDPF, PHAF1, RBM17, FIZ1, DYNLRB1, TSR3, MCRS1,
METTL25B, MIS18A, ZNF408, ACOT9, ZNF2, ABHD8, TMED4, TRIM41, CLBA1, THEM6, ZNF688, XKR8, INTS15, PSKH1, DOLK, SPATA2, CNPPD1, RAB1B, MVK, CCDC92, EXOSC5, IFT70B, TSC2, AGBL5, TBCC,
RPUSD2, ASB13, THAP8, LRTOMT, ZDHHC24, ZSCAN25, REPIN1, ADAMTS4, MRPL2, UBIAD1, NUDCD3, MED18, RABGGTB, DHFR2, EEFSEC, GNPTG, MRPL58, STK16, NELFB, INTS1, NUP214, HPS1, TAF1D, BORCS6, PRRT3,
TSSK6, MCOLN1, ANKRD24, SNX12, TIRAP, STOML1, VMA12, ZNF747, IRF2BP1, RHBDD3, TTLL1, MED11, SCAP, ZNF777, KDM4D, C18orf32, ZNF282, PIGS, PRR12, NDUFB10, FMC1, TMEM222, COPS6, UQCC3, ADAMTS9,
FBXL15, ZBTB3, ZBTB14, SRGN, ARFGAP2, CFAP184, DCTN3, UBE2D3, ABCD1, ZNF142, HECTD3, MEA1, C11orf68, PIGQ, UBL4A, ASH2L, VMA22, RMND5B, MCM2, PPP1R7, C1orf56, ZFP64, ZNF687, MRPL43, MRM1,
SPATA24, EIF2AK1, DNAJC30, PIERCE2, FAM86C1P, UCK1, TTLL12, DNAL4, RTL8A, SF3A1, LRRC47, DDX47, SCAMP4, POLL, TOR2A, RNF26, DCLRE1A, TADA3, KBTBD7, RELT, RITA1, COPS7A, CENPBD1P, PSMF1, ZNF414,
MVB12B, PDCD2L, SMPD2, ZFP41, DET1, BCDIN3D, PRKCZ, ZNF174, RNF167, MLF2, MRPL40, PEX39, TEDC1, UBAC1, VRK3, DYRK1B, ORAI3, SUGP1, USP5, PIP5K1A, ZNF319, PATZ1, ZNF646, POMGNT2, NLRX1,
POLR2C, ZNHIT2, TIMM29, CLPTM1, MICOS13, SP2, NFIL3, PSMD4, RETREG2, FAM32A, DCUN1D3, MAEA, NOC3L, ZC3H4, THAP11, HPS6, RNF220, AMACR, C1orf35, MLST8, XTBD1, KATNB1, FGFBP3, HMGCL, USP19,
ZNF865, PCYT2, TRIM26, MIF4GD, FAM50B, IQSEC2, TMEM120A, CYC1, PEX11B, C22orf23, ZNF425, PRPF19, VPS11, SLC9A1, HEXIM2, PEX10, ZDHHC12, ZNF524, WDTC1, DYNC2I2, APEH, MRM2, CINP, SLC25A11, TOLLIP,
NHLRC1, RTL8B, HDAC11, C2orf81, AKT1S1, MYG1, EHMT2, DAG1, SF3B4, KEAP1, RPP25L, ZNF740, ADCK2, ZNF205, TMEM254, CDK2, DDX49, ZNF74, TFAP4, C19orf44, CHTF8, HNRNPUL1, B3GALT4, NIF3L1, BOLA1,
SPHK2, TACO1, MAGEF1, SH3BP5L, CHMP1A, ZER1, CTDSP1, ACBD6, BLOC1S3, CAPN1, MTG2, RTL10, SNAP47, LRWD1, COQ4, ASTE1, ARPC5, MUL1, PDXP, SMUG1, TSR2, PIGC, MCAT, ZNF16, GFER,
BTBD2, IFT70A, CCDC51, SNRPC, ZSWIM3, NUBP2, EEF2KMT, TRAPPC12, ZFYVE21, RBM42, NAIF1, CLSTN1, DOLPP1
